# Protein Synthesis: Aspartic Acid

Organism: Mus musculus
Source: SMPDB, Enrichment Map gene sets
Note: members projected from human orthologs

Genes (36):
Rpl13a, Rpl37, Rps5, Rps14, Rps21, Rps7, Rpl18, Rpsa, Dars1, Rpl7, Rpl23, Rps19, Rplp2, Rpl17, Rps11, Rps16, Rpl19, Rpl26, Rpl39, Rps3, Rps4x, Rps27, Rpl4, Rps18, Rpl24,
Rpl22, Rps26, Rack1, Rps15a, Rpl32, Rpl18a, Rps9, Rps25, Rps10, Rplp1, Rpl11

Identifier: SMP0111858
